# PMC2872883__F2

Organism: Homo sapiens
Source: Harmonizome dataset PFOCR Pathway Figure Associations 2024
Set type: pathway
Association: protein-pathway associations extracted from figures in published literature
Measurement: association by literature curation

TIF scores for genes in the KEGG colorectal cancer pathway (Pathway Figure Optical Character Recognition, )

Genes (29):
AKT1, AKT2, AKT3, APP, BAD, BIRC5, BRAF, CCND1, FOS, JUN, KRAS, LEF1, MAP2K1, MAPK1, MAPK3, MAPK8, MYC, PIK3CA, PIK3CB, PIK3CD, PIK3CG, PIK3R1, PIK3R5, RAC1, RALGDS,
RHO, SET, TCF7L1, TCF7L2

Study: PMC2872883
Link: https://pfocr.wikipathways.org/figures/PMC2872883__F2.html
